Organism: Caenorhabditis elegans
Source: Alliance of Genome Resources disease annotations
Evidence codes: IEA electronic annotation

Associated genes (7):
- C07D8.6 (NADP-dependent oxidoreductase domain-containing protein): implicated via orthology, IEA based on Akr1b1 (Rno)
- C56G3.2 (NADP-dependent oxidoreductase domain-containing protein): implicated via orthology, IEA based on Akr1b1 (Rno)
- exc-15 (NADP-dependent oxidoreductase domain-containing protein): implicated via orthology, IEA based on Akr1b1 (Rno)
- W01C8.5 (DM13 domain-containing protein): implicated via orthology, IEA based on THBD (Hsa)
- Y39G8B.1 (NADP-dependent oxidoreductase domain-containing protein): implicated via orthology, IEA based on Akr1b1 (Rno)
- Y39G8B.2 (NADP-dependent oxidoreductase domain-containing protein): implicated via orthology, IEA based on Akr1b1 (Rno)
- ZC443.1 (NADP-dependent oxidoreductase domain-containing protein): implicated via orthology, IEA based on Akr1b1 (Rno)

Further genes annotated to more specific terms (36):
acn-1 B0205.4 ctl-1 ctl-2 ctl-3 daf-12 dhcr-7 F02D8.4 K03B8.6 mec-6 nhr-48 pgp-1 pgp-12 pgp-14 pgp-2 pgp-3 pgp-4 pgp-5 pgp-6 pgp-7 pgp-8 pgp-9 poml-2 poml-3 poml-4
ptpn-22 smf-1 smf-2 smf-3 sod-1 sod-5 srp-2 srp-8 sta-1 T06A4.1 zmp-5

Disease: anterior uveitis
Inflammation of the anterior uvea comprising the iris, angle structures, and the ciliary body. Manifestations of this disorder include ciliary injection, exudation into the anterior chamber, iris changes, and adhesions between the iris and lens (posterior synechiae). Intraocular pressure may be increased or reduced.
Identifier: DOID:1407
Parent terms: is a panuveitis
Child terms with annotated genes: Behcet's disease (36)
